Transcription factor: ZNF7 (zinc finger protein 7)
Species: Homo sapiens
Database: ChEA3 tissue library, endocrine glands
Content: genes co-expressed with the factor in samples of this tissue

Co-expressed genes (300):
RP5-994D16.11, TMIGD2, CFAP74, CTCFL, FAM221A, BCL2L15, ZNF556, RP11-24B13.2, WDR73, HMGB1P39, ZNF724, CA5A, RP5-928E24.4, SLC35E3, GABPB2, GFRAL, IAPP, CHEK2, NLRC3, GPALPP1, ZBTB8B, METTL2A, ZNF383, ZNF573, TMEM156,
GADL1, SLC24A2, RPLP0P2, KCTD19, AL354828.2, TCF23, TIAM2, MTCO3P12, MTCO1P40, ZNF891, TRPM8, ZNF774, AGBL2, SLC13A5, MTCO2P12, NPM1P40, RP11-270M14.1, MTCO1P2, STAC2, LYRM7, DNAJC7, HMGB1P8, RPL13P12, SHOX, ZNF793,
ODCP, RP11-229P13.2, FAM161A, FLAD1, MTND6P3, AC073065.3, LRRC69, MYT1L, OPRK1, RP11-496B10.1, LRRC57, RP11-1081K18.1, OR4A3P, CTC-788C1.2, METTL16, RPL7L1P7, OR1A1, OR2T3, MOB1AP2, AC007064.29, OR4A18P, H2BW1, AC063976.2, GS1-466O4.3, DEFB107B,
SLC20A1P2, ELL2P4, RP11-169E6.3, OR2AS2P, OR5AR1, RP11-134N8.2, AC079987.2, RP5-1046G13.2, CARS1P2, RP3-354N19.1, CTD-2542C24.9, PRR20A, PRR20B, PRR20D, PRR20E, RBM22P12, RP11-227H4.1, AC010141.4, OR4A44P, PRSS58, RP11-10F11.3, ELOCP30, RP11-24P24.1, ABHD17AP8, FAM166AP9,
MTND6P11, OR4C2P, OR51P1P, OR4C1P, RP3-450M14.1, LL22NC03-84E4.13, RP11-627K11.5, IGLVIV-66-1, OR4A10P, PPP1R1AP2, AF003529.2, AC005178.1, OR6U2P, AC110754.3, RP11-307N16.7, RP4-639J15.2, H4C7, TAAR5, RP11-19H6.1, LCE3E, TUBB3P2, KIR2DL5A, RPL12P46, CYP46A4P, AC002314.4,
MTCO2P3, C1QL1P1, OR4T1P, RP11-841C19.4, OR5L2, OR4X7P, HMGN2P26, RP11-56P9.5, CTD-2127O16.2, MTND6P25, HNRNPH3P1, RP11-822E23.3, RP11-738O11.9, DUXAP6, RP11-810F22.1, RP11-616M22.9, AC083939.1, IGKV3-31, MTND6P14, RP1-281E18.1, RP1-91N13.1, RP11-932O9.3, RP11-1277H1.3, OR5M9, OR10K2,
RP11-196G18.1, RP5-998N21.3, RP11-304C16.2, MTND1P31, MRPS16P1, SIGLEC28P, RP11-472F21.1, RP11-180I4.1, RP11-341A22.1, GU182343.1, OR10AK1P, RP11-568A7.1, SRGNP1, RP11-335M9.1, RP11-484M3.5, AC073465.2, IGLVIV-53, ARL2BPP6, KRT128P, MTCO2P6, MTND3P19, RP6-43L17.1, RP11-21I4.4, AC010731.6, CTD-2335L22.6,
GU182351.11, LL22NC03-48A11.14, NDUFA12P1, OR5H4P, PPATP2, RP11-118E9.1, RP11-279O22.1, RP11-539D10.1, RP11-656A10.1, RP11-745K9.2, RP11-813B8.2, TRIM60P10Y, TSPY25P, USP9YP8, RP11-344N17.9, CIR1P3, RP11-359P18.1, APOOP3, CTB-60E11.12, RP3-393B19.1, IQCF6, RP11-228O6.2, AC092578.1, AZU1P1, OR10C1,
PRAMEF32P, RP4-730D4.1, DEFB107A, DDX43P2, RP11-173M1.3, LSM1P2, RP11-74M13.6, DEFA7P, RP11-25P11.2, EXOGP1, CTD-3051L14.14, RP11-164N20.2, HMGB3P16, RP11-280K24.6, KRTAP8-3P, RP11-657G5.2, RP11-286H14.2, CYCSP30, OR5L1, RP11-268P4.2, OR5F2P, RP11-436P7.1, NMS, IGLVI-68, RP5-859I17.2,
RAET1M, AARS1P1, RP11-715F10.6, IGLJ5, FAM197Y1P, VN1R25P, MED13P1, OR8U8, OR51D1, RP11-146P2.1, RP11-174C7.1, EEF1GP6, RP3-495O10.1, RP11-893G17.4, VN1R70P, DRAXINP1, RP11-432M8.2, RP11-11L12.2, RP1-118J21.24, SPINT5P, FTHL17, UBQLN4P2, IGLVVI-25-1, TOMM22P1, RAC1P1,
CST9LP2, CTD-2526A2.6, OR5BE1P, RP11-74M13.3, RP11-362M19.1, RP11-101E19.7, AC151960.1, MBD3L3, OR4A48P, ZNF492, RP11-1072C15.7, AC008173.1, RP1-57E3.1, RP11-529A4.5, ELK1P1, CTD-2206N4.1, CTD-2309H9.4, OFD1P18Y, RP11-593P24.4, RP11-5C23.4, RP11-108M12.2, GMEB1, RP11-589M2.1, FGFR3P1, RP11-12P19.2,
RP11-56P9.8, PIGPP2, EPHA10, COX6B1P7, TRIM60P9Y, RP11-292K15.1, RP11-369J21.11, IGLV3-4, RP11-347H15.6, OR6C71P, RP11-488I4.2, YPEL5P3, RPS26P5, RP4-562D20.2, MRPL32P1, IGHD3-10, RP11-448N3.1, MRPS21P7, RP11-118G23.4, RP11-289I10.3, MTND6P20, OR8V1P, RP11-136B18.1, OR4X1, KRTAP19-4
